Organism: Rattus norvegicus
Source: Gene Ontology annotations
Aspect: biological process
Further genes annotated only to more specific terms: 1192
Evidence codes: IBA biological aspect of ancestor; IEA electronic annotation; IMP mutant phenotype; ISO sequence orthology; ISS sequence or structural similarity

Genes annotated directly (12):
- Arhgap18 (Rho GTPase activating protein 18): involved in, IEA; ISO
- Cadm4: involved in, ISS; ISO
- Ccdc125 (coiled-coil domain containing 125): involved in, IEA
- Cd81 (Cd81 molecule): acts upstream of or within, ISO
- Fes (FES proto-oncogene, tyrosine kinase): involved in, IEA; ISO
- Igsf8 (immunoglobulin superfamily, member 8): acts upstream of or within, ISO | involved in, IEA
- Inpp5f (inositol polyphosphate-5-phosphatase F): involved in, IEA; ISO
- Peak1 (pseudopodium-enriched atypical kinase 1): involved in, IBA
- Pkn1 (protein kinase N1): involved in, ISS; ISO
- Pkn2 (protein kinase N2): involved in, ISS; ISO
- Prag1 (PEAK1 related kinase activating pseudokinase 1): involved in, IMP PMID:27116701; IBA
- Ssx2ip (SSX family member 2 interacting protein): acts upstream of or within, ISO

Shown not to apply (1):
- Crk (CRK proto-oncogene, adaptor protein)

GO term: regulation of cell motility
Any process that modulates the frequency, rate or extent of cell motility.
Identifier: GO:2000145
Synonyms: regulation of cell locomotion; regulation of movement of a cell
Parent terms: is a regulation of locomotion; is a regulation of cellular process
Regulates: regulates cell motility
Child terms with annotated genes: regulation of cell migration (1146); regulation of cilium-dependent cell motility (35); negative regulation of cell motility (410); positive regulation of cell motility (699)
